abnormal soleus morphology
Mus musculus, Mouse Genome Informatics, Mammalian Phenotype annotations of single-gene genotypes

any structural anomaly of the superficial flat broad muscle of the calf that is responsible for plantar flexion of the foot

Identifier: MP:0003081
Parent terms: is a abnormal limb muscle morphology
Child terms with annotated genes: abnormal soleus weight (13)

Genes whose perturbation gives this phenotype (18):
- Tars3 (threonyl-tRNA synthetase 3): Tars3<em1Smoc>/Tars3<em1Smoc> PMID:37059185
- Ttn (titin): Ttn<tm1.1Isrd>/Ttn<tm1.1Isrd> PMID:20855473
- Kbtbd13 (kelch repeat and BTB (POZ) domain containing 13): Kbtbd13<em1Coeo>/Kbtbd13<em1Coeo> PMID:31671076
- Myof (myoferlin): Myof<tm1Mcn>/Myof<tm1Mcn> PMID:16280346
- Large1 (LARGE xylosyl- and glucuronyltransferase 1): Large1<vls>/Large1<vls> PMID:16111892; Large1<myd>/Large1<myd> PMID:16111892
- Lmna (lamin A): Lmna<tm1Gbon>/Lmna<tm1Gbon> PMID:15548545
- Col13a1 (collagen, type XIII, alpha 1): Col13a1<tm3.1Pih>/Col13a1<tm3.1Pih> PMID:28369367
- Gas7 (growth arrest specific 7): Gas7<tm1Slch>/Gas7<tm1Slch> PMID:22662195
- Mb (myoglobin): Mb<tm1Wlm>/Mb<tm1Wlm> PMID:11600411
- Foxj3 (forkhead box J3): Foxj3<Gt(XL913)Byg>/Foxj3<Gt(XL913)Byg> PMID:19914232
- Zfp106 (zinc finger protein 106): Zfp106<tm1a(KOMP)Wtsi>/Zfp106<tm1a(KOMP)Wtsi> PMID:26604141
- Itga7 (integrin alpha 7): Itga7<tm1Umr>/Itga7<tm1Umr> PMID:9354797
- Ryr1 (ryanodine receptor 1, skeletal muscle): Ryr1<tm1.1Inp>/Ryr1<tm1.1Inp> PMID:22139840
- Cmya5 (cardiomyopathy associated 5): Cmya5<tm1Cap>/Cmya5<tm1Cap> PMID:34037836
- Capn3 (calpain 3): Capn3<Gt(OST141731)Lex>/Capn3<Gt(OST141731)Lex> PMID:15138196
- Apobec2 (apolipoprotein B mRNA editing enzyme, catalytic polypeptide 2): Apobec2<tm1Msn>/Apobec2<tm1Msn> PMID:20022958
- Flnc (filamin C, gamma): Flnc<tm1Lmk>/Flnc<tm1Lmk> PMID:16914736
- Des (desmin): Des<tm1.1Ccrs>/Des<tm1.1Ccrs> PMID:25394388

Further genes annotated to more specific terms (8):
Ky, Stim1, Sgca, Ifrd1, Sacs, Ppargc1a, Selenon, Nfatc3
